# PE(24:0/16:0)

Organism: Homo sapiens
Source: Harmonizome dataset HMDB Metabolites of Enzymes
Set type: metabolite
Association: protein-metabolite associations by manual literature curation
Measurement: association by literature curation

Genes (42):
- ABHD4 (abhydrolase domain containing 4, N-acyl phospholipase B)
- ATP10A (ATPase phospholipid transporting 10A (putative))
- ATP10B (ATPase phospholipid transporting 10B (putative))
- ATP10D (ATPase phospholipid transporting 10D (putative))
- ATP11A (ATPase phospholipid transporting 11A)
- ATP11B (ATPase phospholipid transporting 11B (putative))
- ATP11C (ATPase phospholipid transporting 11C (ATP11C blood group))
- ATP8A1 (ATPase phospholipid transporting 8A1)
- ATP8A2 (ATPase phospholipid transporting 8A2)
- ATP8B1 (ATPase phospholipid transporting 8B1)
- ATP8B2 (ATPase phospholipid transporting 8B2)
- ATP8B3 (ATPase phospholipid transporting 8B3)
- ATP8B4 (ATPase phospholipid transporting 8B4 (putative))
- ATP9A (ATPase phospholipid transporting 9A)
- CEPT1 (choline/ethanolamine phosphotransferase 1)
- NAPEPLD (N-acyl phosphatidylethanolamine phospholipase D)
- PEBP1 (phosphatidylethanolamine binding protein 1)
- PEBP4 (phosphatidylethanolamine binding protein 4)
- PEMT (phosphatidylethanolamine N-methyltransferase)
- PISD (phosphatidylserine decarboxylase)
- PLA2G10 (phospholipase A2 group X)
- PLA2G12B (phospholipase A2 group XIIB)
- PLA2G1B (phospholipase A2 group IB)
- PLA2G2D (phospholipase A2 group IID)
- PLA2G2E (phospholipase A2 group IIE)
- PLA2G2F (phospholipase A2 group IIF)
- PLA2G3 (phospholipase A2 group III)
- PLA2G4A (phospholipase A2 group IVA)
- PLA2G4B (phospholipase A2 group IVB)
- PLA2G5 (phospholipase A2 group V)
- PLA2G6 (phospholipase A2 group VI)
- PLD1 (phospholipase D1)
- PLD2 (phospholipase D2)
- PLD3 (phospholipase D family member 3)
- PLD4 (phospholipase D family member 4)
- PLSCR1 (phospholipid scramblase 1)
- PLSCR2 (phospholipid scramblase 2)
- PLSCR3 (phospholipid scramblase 3)
- PLSCR4 (phospholipid scramblase 4)
- PLSCR5 (phospholipid scramblase family member 5)
- PLTP (phospholipid transfer protein)
- SELENOI (selenoprotein I)

Link: http://www.hmdb.ca/metabolites/HMDB09715
